Methylosulfonomonas methylovora: curated Gene Ontology annotations
Source: UniProt-GOA
Evidence codes: EXP inferred from experiment; IDA direct assay

methanesulfonate monooxygenase activity (molecular function, GO:0018648)
- msmC (Methanesulfonate monooxygenase ferredoxin subunit): enables, EXP PMID:8932698; enables, IDA PMID:17169571
- msmA (Methanesulfonate monooxygenase hydroxylase subunit alpha): enables, EXP PMID:17169571; enables, EXP PMID:8932698; enables, EXP PMID:10903510
- msmB (Methanesulfonate monooxygenase hydroxylase subunit beta): enables, EXP PMID:17169571; enables, EXP PMID:10903510; enables, EXP PMID:8932698
- msmD (Putative methanesulfonate monooxygenase ferredoxin reductase subunit): enables, EXP PMID:8932698

cytoplasm (cellular component, GO:0005737)
- msmC: located in, EXP PMID:8932698
- msmA: located in, EXP PMID:8932698; located in, EXP PMID:10903510
- msmB: located in, EXP PMID:10903510; located in, EXP PMID:8932698
- msmD: located in, EXP PMID:8932698
